# PRR12 (proline rich 12)

Organism: Homo sapiens
Source: ChEA3 tissue library, all tissues
Content: genes co-expressed with the factor in samples of this tissue

Co-expressed genes (300):
CIC, SCAF1, NCOR2, PRRC2A, SRCAP, INTS1, SRRM2, ZNF865, ATN1, ATXN2L, HCFC1, PCNX3, KMT2B, FBRSL1, PKD1P1, HNRNPUL1, FBXL19, SF3A2, REXO1, SBF1, LENG8, RP11-958N24.1, SNRNP70, NUMA1, ZMIZ2,
PRRC2B, STRN4, SYMPK, BCL9L, SF1, ERF, TNRC18, SCRIB, PHRF1, UPF1, PTPN23, U2AF2, TMEM259, ANAPC2, KHSRP, PPP6R1, BTBD2, CHERP, TAOK2, MTA1, CNOT3, ZC3H7B, RAI1, FBRS, SEPTIN9,
TRIM28, SKI, INPPL1, DCAF15, SYNGAP1, MINK1, CAPN15, NACC1, SEC16A, SETD1A, MLLT6, RAVER1, DNM2, ULK1, BAG6, KDM5C, MARK2, CSNK1G2, PTBP1, MAZ, SIN3B, POLR2A, CLASRP, PACS1, ACIN1,
ATXN7L3, AP3D1, TNK2, TRRAP, POM121, PPP1R12C, CHD3, RNF44, KMT2D, CEP170B, CARM1, MLLT1, EEF2, AKT1, MGRN1, GATAD2A, ILF3, ANKRD52, PLCG1, HNRNPL, SREBF2, PBX2, GNB2, NEURL4, SMG5,
NELFB, MED25, EP400, CPSF1, PRKCSH, CABIN1, GAK, ADGRL1, TCF3, SETD1B, EPN1, TAF1C, TLE5, CLUH, PKD1, MAPK8IP3, UBTF, SART1, KDM2A, CCAR2, ZNF316, DVL3, FASN, PLXNB2, DGKZ,
POLRMT, NDOR1, EIF4G1, PIEZO1, REPIN1, PRPF8, RP11-1212A22.1, XAB2, DOT1L, HDAC7, SIPA1L3, GRK2, GCN1, LTBP3, CENPB, KLF16, SH3GLB2, CPSF7, SLC4A2, MOGS, SLC2A4RG, KLC2, DENND4B, CLPTM1, CICP14,
PPP1R9B, ZSWIM8, MTCL2, SUPT6H, ZDHHC8, USF2, MAP2K7, NOP53, GANAB, ARFGAP1, IRF2BP1, INF2, WDTC1, DVL1, TBC1D9B, MAML1, AGRN, RERE, GSK3A, ATP13A1, SAMD4B, TSC2, PIP5K1C, ACAP3, SH2B1,
ZNF598, AKT1S1, USP19, EML3, MPRIP, ZNF777, WIZ, BAZ2A, CNOT12, SGSM2, MEGF8, INO80E, H1-10, ZNF787, TAF15, CREBBP, ZBTB12, GTF3C1, FUS, MBD6, MIB2, TNPO2, UBA1, CDC42BPB, SUN2,
ZNF592, MYBBP1A, HTT, WDR81, PNPLA6, SUPT5H, ABHD17A, SELENON, LMNB2, PTPA, PKN1, ARID1A, LAMA5, SPINDOC, ARHGEF1, PTMS, CLCN7, FOXP4, HNRNPUL2, GIT1, ACTN4, LDB1, INCENP, TRAF7, RUSF1,
ATG2A, DAZAP1, BCAR1, TMEM184B, CIZ1, ARHGAP35, MEN1, PELP1, MXD4, SMPD4, SMARCD1, VARS1, SACK1H, SREBF1, SRRT, SBNO2, LRCH4, POM121C, PRPF19, HIRA, ABL1, FAM193B, NOP9, OGFR, SF3A1,
GNB1, RPS6KA4, MYH9, HUWE1, RALGDS, LZTS2, AKAP8L, MYO9B, RPTOR, LRP5, ANKRD11, MAN2C1, SNAPC4, ZNF768, CAMTA2, CTDNEP1, WDR6, FAM53B, NUP210, CAPN1, DHX37, SENP3, LARP1, SH3BP5L, CUL9,
SLC38A10, PRKACA, MAP3K11, KDM4B, RAB35, NISCH, DGCR2, RANGAP1, TBCD, SMARCA4, NBEAL2, ENGASE, HNRNPUL2-BSCL2, AKT2, PKD1P6, BLTP2, MED15, MEF2D, ARHGAP33, PTOV1, SPTBN2, PRR36, ITPR3, KDELR1, CSNK1E
